ZNF484 (zinc finger protein 484)
Homo sapiens, ChEA3 tissue library, brain

Content: genes co-expressed with the factor in samples of this tissue

Co-expressed genes (300):
CCNG1P1, HSPD1P15, NTMT2, CTSG, RP11-257K9.8, ZFP14, CTD-2140B24.4, DDX6, MORF4L1, CCDC125, PCM1, PPP1R9A, BIRC6, LRRC37A4P, CHD9, SHOC2, RLF, ZNF638, ATM, PPIP5K2, TASOR, CC2D2A, SACS, PUS7L, ACOT12,
VPS13C, SKIC3, PPP1R12A, FAM171B, CEP350, PJA2, WDPCP, TTC3P1, UBE3A, TTC3, TAOK1, ANKRD36BP2, TBC1D23, KDM5A, CCDC88A, TULP4, KPNA5, DST, NBEA, FRYL, SNX13, RANBP2, FOXP2, VPS41, SOS2,
VPS13A, APC, CYSLTR1, SUB1, COX6CP6, TIGD1, FIRRM, CACUL1, CTD-2571L23.9, SEPTIN7, STMN1, MAP2, ARHGAP5, MACF1, ZNF224, AL023806.1, BLOC1S6, AKT3, SFT2D2, VCPIP1, FAM241A, ZSCAN30, CEP170, PIKFYVE, FTO,
PCED1B, FAT3, CSRNP3, TANC2, TIA1, RP11-486M3.2, USP47, RP11-153M7.3, SPAG9, EHBP1, SNTG1, CAMK2D, GADL1, FRK, TBC1D8B, EIF4EBP1P1, NFAT5, C6orf62, TMEM45A, ASTN2, TOR1AIP2, RP11-8L18.2, CALM2, USP34, TRPV3,
MORC4, HERC1, BAZ2B, PTPN4, BROX, RUFY3, HTN1, FOCAD, CYB5R4, RPAP2, ADGRB3, ZNF382, RSPH3, ANK2, ASB3, ARL6IP1, OGA, LRRTM3, BNIP3L, CCSER2, FSIP2, NEDD4, BAG4, ZNF483, IL1RAPL1,
RP11-308N19.5, RLIM, DOCK7, ATR, KYNU, SESN3, ZMYM2, HTN3, SHC4, KBTBD3, LRP1B, ATP9B, CDKL5, SAR1B, MATR3, RP11-506H20.2, TMEM167A, PRPF19P1, STXBP3, FUT9, ELOBP1, CAPS2, PCDH9, MRPL42, UBR2,
CKAP5, LRIG2, SULT1B1, TECTB, FER, NPM1P6, RALGAPA1, WDFY3, TTN, TMEM132B, PDP1, NDST3, CSNK1A1, ORC4, MYCBP2, CPLANE1, SOX6, JMJD1C, RFX3, UBR3, MIPOL1, TMX3, CAND1, DCUN1D1, PIK3C3,
TMEM182, SHPRH, RP11-577H5.5, ZNF644, MGA, SUCLA2, TMEM212, ZNF91, REV3L, RP5-996D20.3, NEDD1, ZYG11B, CFAP69, SPATA6L, VDAC3, DMD, LCLAT1, UGGT2, ABCC9, PHC3, UBA6, CSMD3, MMP16, KCNE4, POLI,
SMG1P1, PEG3, SLC8A1, NRSN1, EIF4E, COG6, DGKI, TPH2, ROBO2, TCF12, KLHL24, PTPRG, AASDH, RP11-572P18.1, ZNF460, LRRC7, ECT2, MYORG, EPHA6, GRIA2, CLK1, OMA1, XAF1, DPYSL2, DLG1,
AP002962.1, RB1CC1, AKR1B15, KMT2C, HCFC2, ZDBF2, ZNF292, RP11-749H20.3, CEP162, BLTP1, SATB1, AC008072.1, ADAMTS3, FAM117B, TRIM51JP, OPHN1, BTBD8, RP11-568G11.4, RAPGEF2, RBAK, MAP3K2, ODF2L, CLN5, PAFAH1B2, PGAP1,
SLC38A6, HDAC1P1, OPA1, SMG1P5, DRC8, ARAP2, CRYBG3, CLDN12, TBCK, MED13, NF1, SCN1A, MMADHC, ZNF436, RIF1, WDR41, GOLGB1, TRIM51, LDHAL6CP, RABGAP1L, CEP112, C2orf68, PTPN13, ZFR, CFAP54,
CPEB4, ZNF518B, USP9X, PCMTD1, BMS1P1, ARHGAP15, NAV3, TFPI, GRIA3, ZBTB37, KIDINS220, NIPBL, GS1-531I17.2, NFIB, TOP2B, ANKRD36C, DOP1A, SLC35F1, ADGRF1, RNF180, N4BP2, RSPRY1, BRD10, ZC3H11D, PTEN
